Disease: visual epilepsy
Species: Xenopus tropicalis
Database: Alliance of Genome Resources disease annotations
Description: Visual seizures mainly present as epileptic auras, but can be simple hallucinations related with an occipital origin, or complex hallucinations associated with more anterior regions of the brain. The appearance of lateralised visual phenomena suggests an origin located in the contralateral hemisphere.
Identifier: DOID:11832
Synonyms: childhood occipital visual epilepsy; COVE; Gastaut syndrome; idiopathic childhood occipital epilepsy, Gastaut type; late onset benign occipital epilepsy; Sensory Seizure
Parent terms: is a epilepsy; is a visual cortex disease; is a Neurologic Manifestations
Child terms with annotated genes: PHGDH deficiency (1); PSAT deficiency (1); hypoparathyroidism-retardation-dysmorphism syndrome (2); chromosome 15q13.3 microdeletion syndrome (6); myoclonic-atonic epilepsy (11); EAST syndrome (5); syndromic X-linked intellectual disability 5 (1); craniosynostosis 2 (1); autosomal dominant intellectual developmental disorder 6 (1); microcephaly, seizures, and developmental delay (1); multiple congenital anomalies-hypotonia-seizures syndrome (4); X-linked mental retardation Gustavson type (1); hypermethioninemia due to adenosine kinase deficiency (1); infantile cerebral and cerebellar atrophy with postnatal progressive microcephaly (1); optic atrophy 10 (1); Partington syndrome (1)
Evidence codes: IEA electronic annotation

Associated genes (2):
- brat1 (BRCA1-associated ATM activator 1): implicated via orthology, IEA based on BRAT1 (Hsa)
- prrt2 (proline-rich transmembrane protein 2): implicated via orthology, IEA based on PRRT2 (Hsa)

Further genes annotated to more specific terms (39):
- adk (adenosine kinase)
- ap1s2 (adaptor related protein complex 1 subunit sigma 2)
- arx (aristaless related homeobox)
- chd2 (chromodomain helicase DNA binding protein 2)
- fmr1 (fragile X messenger ribonucleoprotein 1)
- frx1l (FMR1 autosomal homolog 1)
- gata3 (GATA binding protein 3)
- grin2b (glutamate receptor, ionotropic, N-methyl D-aspartate 2B)
- kcnj10 (potassium inwardly rectifying channel subfamily J member 10)
- kcnj12 (potassium inwardly rectifying channel subfamily J member 12)
- kcnj14 (potassium inwardly rectifying channel subfamily J member 14)
- kcnj2 (potassium inwardly rectifying channel subfamily J member 2)
- kcnj4 (potassium inwardly rectifying channel subfamily J member 4)
- med17 (mediator complex subunit 17)
- msx2 (msh homeobox 2)
- otud7a (OTU deubiquitinase 7A)
- phgdh (phosphoglycerate dehydrogenase)
- piga (phosphatidylinositol glycan anchor biosynthesis class A)
- pign (phosphatidylinositol glycan anchor biosynthesis class N)
- pigq (phosphatidylinositol glycan anchor biosynthesis class Q)
- pigt (phosphatidylinositol glycan anchor biosynthesis class T)
- pnkp (polynucleotide kinase 3'-phosphatase)
- psat1 (phosphoserine aminotransferase 1)
- rbmx (RNA binding motif protein X-linked)
- robo1 (roundabout guidance receptor 1)
- robo2 (roundabout guidance receptor 2)
- robo3 (roundabout guidance receptor 3)
- rtn4ip1 (reticulon 4 interacting protein 1)
- slc25a10 (solute carrier family 25 member 10)
- slc6a1 (solute carrier family 6 (neurotransmitter transporter), member 1)
- tbc1d24 (TBC1 domain family member 24)
- tbce (tubulin folding cofactor E)
- trpm1 (transient receptor potential cation channel subfamily M member 1)
- trpm3 (transient receptor potential cation channel, subfamily M, member 3)
- trpm6 (transient receptor potential cation channel, subfamily M, member 6)
- trpm7 (transient receptor potential cation channel subfamily M member 7)
- vars1 (valyl-tRNA synthetase 1)
- vars2 (valyl-tRNA synthetase 2, mitochondrial)
- XB5892783 (provisional ortholog of transient receptor potential cation channel subfamily M member 7)
